MP:0004031 insulitis
Mus musculus, Enrichr library MGI Mammalian Phenotype 2017

Set type: genes associated with a phenotype

Genes (19):
- Aire (autoimmune regulator)
- B2m (beta-2 microglobulin)
- Cd38 (CD38 antigen)
- Ctsb (cathepsin B)
- Ctss (cathepsin S)
- CTSV
- E2f1 (E2F transcription factor 1)
- HLA-DQB1
- Ighm (immunoglobulin heavy constant mu)
- Il4 (interleukin 4)
- INS
- Mertk (MER proto-oncogene tyrosine kinase)
- Mtus1 (mitochondrial tumor suppressor 1)
- Pdcd1lg2 (programmed cell death 1 ligand 2)
- Pla2g4a (phospholipase A2, group IVA (cytosolic, calcium-dependent))
- Ptprn (protein tyrosine phosphatase receptor type N)
- Rapgef3 (Rap guanine nucleotide exchange factor (GEF) 3)
- Tlr2 (toll-like receptor 2)
- Tnfrsf9 (tumor necrosis factor receptor superfamily, member 9)
